GO term: Wnt signaling pathway
Species: Rattus norvegicus
Database: Gene Ontology annotations
Description: The series of molecular signals initiated by binding of a Wnt protein to a frizzled family receptor on the surface of a target cell and ending with a change in cell state.
Identifier: GO:0016055
Synonyms: frizzled signaling pathway; frizzled signalling pathway; Wg signaling pathway; Wg signalling pathway; Wingless signaling pathway; Wingless signalling pathway
Parent terms: is a cell surface receptor signaling pathway
Child terms with annotated genes: non-canonical Wnt signaling pathway (37); canonical Wnt signaling pathway (83); Wnt signaling pathway involved in somitogenesis (2)
Aspect: biological process
Evidence codes: IBA biological aspect of ancestor; IDA direct assay; IEA electronic annotation; IGI genetic interaction; ISO sequence orthology; ISS sequence or structural similarity; TAS traceable author statement

Genes annotated directly (15):
- Wnt5a (Wnt family member 5A): acts upstream of or within, ISO | involved in, IEA; ISO
- Wls (Wnt ligand secretion mediator): involved in, IEA; ISS; ISO
- Fzd8 (frizzled class receptor 8): acts upstream of or within, ISO | involved in, ISO
- Fzd1 (frizzled class receptor 1): involved in, IDA PMID:10559239; IEA
- Strn (striatin): involved in, IBA; ISO
- Sfrp4 (secreted frizzled-related protein 4): involved in, TAS PMID:12063187
- Ryk (receptor-like tyrosine kinase): acts upstream of or within, ISO | involved in, ISO
- Dvl1 (dishevelled segment polarity protein 1): involved in, TAS PMID:11354832; IGI with UniProtKB:P24383 (part of dendritic spine morphogenesis; part of positive regulation of excitatory postsynaptic potential) PMID:21670302; IEA
- Lrp6 (LDL receptor related protein 6): acts upstream of or within, ISO | involved in, IEA; ISO
- Fzd9 (frizzled class receptor 9): involved in, IDA PMID:12138115; IEA
- Wnt3a (Wnt family member 3A): acts upstream of or within, ISO | involved in, IEA; ISO
- Klhl12 (kelch-like family member 12): involved in, ISS; IEA; ISO
- Drd2 (dopamine receptor D2): involved in, IDA PMID:17472703
- Fzd4 (frizzled class receptor 4): involved in, IGI with UniProtKB:Q61088 (occurs in hippocampal neuron) PMID:25424568; IEA; ISO
- Gsk3b (glycogen synthase kinase 3 beta): acts upstream of or within, ISO | involved in, ISO

Genes annotated directly: acts upstream of or within, ISO | involved in, IEA (11):
Wnt2 Lrp5 Apc Asz1 Wnt7b Wnt9b Mir224 Wnt10b Wnt6 Mir32 Fzd10

Genes annotated directly: involved in, IEA; ISO (11):
- Dlx3 (distal-less homeobox 3)
- Dvl2 (dishevelled segment polarity protein 2)
- Fermt2 (FERM domain containing kindlin 2)
- Fzd2 (frizzled class receptor 2)
- Nxn (nucleoredoxin)
- Pkd1 (polycystin 1, transient receptor potential channel interacting)
- Rac3 (Rac family small GTPase 3)
- Wnt1 (Wnt family member 1)
- Wnt16 (Wnt family member 16)
- Wnt4 (Wnt family member 4)
- Wnt7a (Wnt family member 7A)

Genes annotated directly: involved in, IEA (25):
Apc2, C12h12orf43, Dixdc1, Draxin, Dvl3, Fzd7, Kremen1, Kremen2, Lef1, Ndp, Nkd2, Nod2, Rnf146, Ror1, Tcf7, Tcf7l1, Tcf7l2, Wnt10a, Wnt11, Wnt2b, Wnt3, Wnt5b, Wnt8a, Wnt8b, Wnt9a

Genes annotated directly: involved in, ISO (9):
- Enpp1 (ectonucleotide pyrophosphatase/phosphodiesterase 1)
- Porcn (porcupine O-acyltransferase)
- Ddx3x (DEAD-box helicase 3, X-linked)
- Ccn3 (cellular communication network factor 3)
- Prickle1 (prickle planar cell polarity protein 1)
- Gpc4 (glypican 4)
- Arl6 (ARF like GTPase 6)
- Cpe (carboxypeptidase E)
- Celsr2 (cadherin, EGF LAG seven-pass G-type receptor 2)

Genes annotated directly: acts upstream of or within, ISO (45):
- Mir182 (microRNA 182)
- Mir29b2 (microRNA 29b-2)
- Cela1 (chymotrypsin like elastase 1)
- Mir200a (microRNA 200a)
- Tle4 (TLE family member 4, transcriptional corepressor)
- Mir195 (microRNA 195)
- Cul3 (cullin 3)
- Axin1 (axin 1)
- Bbip1 (BBSome interacting protein 1)
- Ifrd1 (interferon-related developmental regulator 1)
- Ldb1 (LIM domain binding 1)
- Mir29b1 (microRNA 29b-1)
- Frat2 (FRAT regulator of WNT signaling pathway 2)
- Hesx1 (HESX homeobox 1)
- Cxxc4 (CXXC finger protein 4)
- Macf1 (microtubule-actin crosslinking factor 1)
- Mir20a (microRNA 20a)
- Mir29b-3 (microRNA mir-29b-3)
- Mir196a1 (microRNA 196a-1)
- Ifrd2 (interferon-related developmental regulator 2)
- Mir196a2 (microRNA 196a-2)
- Ccne1 (cyclin E1)
- Dkk4 (dickkopf WNT signaling pathway inhibitor 4)
- Myc (MYC proto-oncogene, bHLH transcription factor)
- Ddb1 (damage-specific DNA binding protein 1)
- Mamdc4 (MAM domain containing 4)
- Mir200b (microRNA 200b)
- Ccdc134 (coiled-coil domain containing 134)
- Mir93 (microRNA 93)
- Mir27b (microRNA 27b)
- Lzts2 (leucine zipper tumor suppressor 2)
- Bbs4 (Bardet-Biedl syndrome 4)
- Etv2 (ETS variant transcription factor 2)
- Mitf (melanocyte inducing transcription factor)
- Pitx2 (paired-like homeodomain 2)
- Lrp4 (LDL receptor related protein 4)
- Cd44 (CD44 molecule)
- Sfrp1 (secreted frizzled-related protein 1)
- Bcl7a (BAF chromatin remodeling complex subunit BCL7A)
- Ccnd1 (cyclin D1)
- Mir221 (microRNA 221)
- Mir106b (microRNA 106b)
- Mir222 (microRNA 222)
- Fzd5 (frizzled class receptor 5)
- Epm2a (EPM2A glucan phosphatase, laforin)

Shown not to apply (2):
- Frat1 (FRAT regulator of WNT signaling pathway 1)
- Frat2 : acts upstream of or within, ISO

Further genes annotated to more specific terms (52):
- Abcg2 (ATP binding cassette subfamily G member 2)
- Adgra2 (adhesion G protein-coupled receptor A2)
- Axin2 (axin 2)
- Bcl9 (BCL9, transcription coactivator)
- Bcl9l (BCL9 like)
- Cav1 (caveolin 1)
- Ccdc88c (coiled-coil and HOOK domain protein 88C)
- Celsr3 (cadherin, EGF LAG seven-pass G-type receptor 3)
- Col6a1 (collagen type VI alpha 1 chain)
- Creld2 (CRELD disulfide isomerase 2)
- Csnk1e (casein kinase 1, epsilon)
- Cthrc1 (collagen triple helix repeat containing 1)
- Ctnnb1 (catenin beta 1)
- Ctnnbip1 (catenin, beta-interacting protein 1)
- Disc1 (DISC1 scaffold protein)
- Dkk1 (dickkopf WNT signaling pathway inhibitor 1)
- Dkkl1 (dickkopf like acrosomal protein 1)
- Edn1 (endothelin 1)
- Ednra (endothelin receptor type A)
- Ednrb (endothelin receptor type B)
- Ep300 (EP300 lysine acetyltransferase)
- Ext1 (exostosin glycosyltransferase 1)
- Foxd1 (forkhead box D1)
- Frat1 (FRAT regulator of WNT signaling pathway 1)
- Fzd3 (frizzled class receptor 3)
- Fzd6 (frizzled class receptor 6)
- Gata3 (GATA binding protein 3)
- Jup (junction plakoglobin)
- Klf4 (KLF transcription factor 4)
- Med12 (mediator complex subunit 12)
- Mir135a2 (microRNA 135a-2)
- Mir135b (microRNA 135b)
- Myoc (myocilin)
- Pygo1 (pygopus family PHD finger 1)
- Pygo2 (pygopus family PHD finger 2)
- Rab5a (RAB5A, member RAS oncogene family)
- Rab5al1 (Rab5a, member RAS oncogene family-like 1)
- Rac1 (Rac family small GTPase 1)
- Reck (reversion-inducing-cysteine-rich protein with kazal motifs)
- Ror2 (receptor tyrosine kinase-like orphan receptor 2)
- Sdc1 (syndecan 1)
- Sfrp2 (secreted frizzled-related protein 2)
- Sfrp5 (secreted frizzled-related protein 5)
- Siah1 (siah E3 ubiquitin protein ligase 1)
- Siah2 (siah E3 ubiquitin protein ligase 2)
- Smad7 (SMAD family member 7)
- Snai1 (snail family transcriptional repressor 1)
- Tgfb1 (transforming growth factor, beta 1)
- Tiam1 (TIAM Rac1 associated GEF 1)
- Tmem67 (transmembrane protein 67)
- Vangl2 (VANGL planar cell polarity protein 2)
- Vps4b (vacuolar protein sorting 4 homolog B)
